Cell type: Paraxial mesoderm, Endoderm cells
Species: Mus musculus
Database: singleCellBase
Papers: Single-cell patterning and axis characterization in the murine and human definitive endoderm
Tissue: Endoderm cells

Markers, PMID 33106598 (2):
Msgn1 Fgf4
